mitochondrial ribosomal large subunit rRNA binding
Macaca mulatta, Gene Ontology annotations

Binding to a mitochondrial large ribosomal subunit RNA (LSU rRNA).

Identifier: GO:1990400
Synonyms: mitochondrial LSU rRNA binding
Parent terms: is a large ribosomal subunit rRNA binding
Aspect: molecular function
Evidence codes: IEA electronic annotation

Genes annotated directly (3):
- MTG2 (mitochondrial ribosome associated GTPase 2): enables, IEA
- RPUSD4 (RNA pseudouridine synthase D4): enables, IEA
- MTERF4 (mitochondrial transcription termination factor 4): enables, IEA
